# lissencephaly 3

Organism: Danio rerio
Source: Alliance of Genome Resources disease annotations
Evidence codes: IEA electronic annotation

A lissencephaly characterized by brain malformations, microcephaly, developmental delay and epilepsy that has material basis in heterozygous mutation in the TUBA1A gene on chromosome 12q13.12.

Associated genes (9):
- tuba1a (tubulin, alpha 1a): implicated via orthology, IEA based on TUB1 (Sce), TUBA1A (Hsa)
- tuba1b (tubulin, alpha 1b): implicated via orthology, IEA based on TUB1 (Sce)
- tuba2 (tubulin, alpha 2): implicated via orthology, IEA based on TUB1 (Sce)
- tuba5 (tubulin alpha 5): implicated via orthology, IEA based on TUB1 (Sce)
- tuba7l (tubulin, alpha 7 like): implicated via orthology, IEA based on TUB1 (Sce)
- tuba8l2 (tubulin, alpha 8 like 2): implicated via orthology, IEA based on TUB1 (Sce)
- tuba8l3 (tubulin, alpha 8 like 3): implicated via orthology, IEA based on TUB1 (Sce)
- tuba8l4 (tubulin, alpha 8 like 4): implicated via orthology, IEA based on TUB1 (Sce)
- tuba8l5 (tubulin, alpha 8 like 5): implicated via orthology, IEA based on TUB1 (Sce)

Identifier: DOID:0112232
Synonyms: LIS3; LISSENCEPHALY DUE TO TUBA1A MUTATION; LISSENCEPHALY TYPE 3; TUBA1A-ASSOCIATED TUBULINOPATHY; TUBA1A-RELATED CONDITION; TUBULINOPATHY-ASSOCIATED DYSGYRIA
Parent terms: is a lissencephaly; is a autosomal dominant disease; is a intellectual disability; is a microcephaly
